TRAPP complex
Candida albicans SC5314, Gene Ontology annotations

A large complex that acts as a tethering factor involved in transporting vesicles from the ER through the Golgi to the plasma membrane. A TRAPP (transport protein particle) complex has a core set of proteins which are joined by specific subunits depending on the cellular component where a given TRAPP complex is active.

Identifier: GO:0030008
Synonyms: transport protein particle; transport protein particle complex
Parent terms: is a vesicle tethering complex; is a intracellular protein-containing complex
Child terms with annotated genes: TRAPPI protein complex (1); TRAPPII protein complex (3); TRAPPIII protein complex (1)
Aspect: cellular component
Evidence codes: IBA biological aspect of ancestor; IEA electronic annotation; IGI genetic interaction

Genes annotated directly (7):
- BET5: part of, IEA; IBA
- CAALFM_C102160WA (TRAPP subunit): part of, IEA; IBA
- CAALFM_C202870WA (TRAPP complex core subunit): part of, IEA; IBA
- CAALFM_CR10390WA (TRAPP subunit): part of, IGI with SGD:S000002880 PMID:20949076; IEA
- TCA17: part of, IBA
- TRS20 (TRAPP subunit): part of, IBA
- TRS33 (Trs33p): part of, IBA

Further genes annotated to more specific terms (2):
- CAALFM_C105320CA (uncharacterized protein)
- CAALFM_C405790WA (transport protein particle complex II subunit)
